GO term: endopeptidase inhibitor activity
Species: Bos taurus
Database: Gene Ontology annotations
Description: Binds to and stops, prevents or reduces the activity of an endopeptidase.
Identifier: GO:0004866
Parent terms: is a peptidase inhibitor activity; is a endopeptidase regulator activity
Child terms with annotated genes: serine-type endopeptidase inhibitor activity (142); cysteine-type endopeptidase inhibitor activity (29); metalloendopeptidase inhibitor activity (15); aspartic-type endopeptidase inhibitor activity (4)
Aspect: molecular function
Evidence codes: IBA biological aspect of ancestor; IEA electronic annotation

Genes annotated directly (4):
- A2M (alpha-2-macroglobulin): enables, IEA; IBA
- AHSG (alpha 2-HS glycoprotein): enables, IBA
- PZP2 (PZP alpha-2-macroglobulin like 2): enables, IEA; IBA
- RECK (reversion inducing cysteine rich protein with kazal motifs): enables, IBA; IEA

Genes annotated directly: enables, IEA (50):
A0A3Q1M4H9, A0AAA9SJZ3, A0AAA9TXI6, A2ML1, APLP2, APP, C3, C4A, C4B, C5, CD109, COL28A1, COL6A3, COL7A1, CPAMD8, CSTA, F1MNL7, LOC100337223, LOC101907579, LOC107131803, LOC112445470, LOC132342103, LOC404061, LOC404103, LOC511695,
LOC512805, LOC514170, LOC519132, LOC528040, LOC786410, OVOS2, P35478, PAPLN, PCSK1N, PSMF1, PTI, SERPINB4, SERPINF2, SPINLW1, SPINT1, SPINT2, SPINT3, SPINT4, TFPI, TFPI2, THBS1, TKDP2, UCHL5, WFDC8, WFIKKN1

Further genes annotated to more specific terms (141):
C6, SLCO1B2, P00975, LOC618737, LOC617402, CRB2, SPINK7, SERPINA1, CSN2, SERPINA12, CST13, AMBP, LOC112441507, SERPINB9, SERPINB1, LXN, WFDC10B, SPOCK1, SERPINE2, MARCOL, AGT, SLCO2B1, ITIH2, FSTL4, FST,
IGFBP7, WFDC3, SPINK6, HRG, NAIP, WFDC18, A0A3Q1N535, SORL1, TIMP4, E1BB19, CAST, SERPINA10, CST8, SERPINB8, SERPINB7, SPINK9, LOC281376, TIMP3, LOC617406, WFIKKN2, KAZALD1, SERPINA3-7, FSTL5, SERPINI2, LOC132342099,
GAPDH, CSTL1, SERPINC1, SERPINI1, LOC777593, TIMP1, WFDC10A, SPINK5, G3MYU8, SLCO6A1, MGC133636, SPINK2B, WFDC5, SERPINA3-3, SLCO2A1, SERPINA6, FSTL3, SPARCL1, SMOC2, SERPIND1, CST3, WFDC15B, TMEFF1, LOC100296105, ITIH5,
SERPINB5, SERPINA3-2, LOC512548, G3MX02, A0AAA9TZ89, SLCO1A2, SERPINA3-6, SLCO5A1, ITIH4, SERPINF1, P00976, SERPINA7, LOC617396, HTRA3, TIMP2, SERPINA3, SERPINB2, AGRN, ITIH1, SERPINE1, SNCA, CFI, SLCO3A1, RARRES1, SPINK8,
TKDP1, SERPINE3, PTTG1, LOC112442231, SMOC1, A0A3Q1LTY4, LTF, MIMS1, SERPINA14, CST6, SERPINA11, SPINK4, CRIM1, BIRC6, WFDC2, SLCO1C1, SPOCK2, SPINK13, SPINK1, SERPINB10, MANSC4, A0AAA9S9L5, SLCO4A1, SERPINA5, NGF,
SLCO4C1, SERPINH1, LOC404051, IGFBPL1, LOC522479, ITIH3, FETUB, LOC505033, SERPING1, P00974, SERPINA3-8, CST11, SERPINA3-1, KNG1, SERPINB6, SERPINB12
